Disease: congenital disorder of glycosylation Ix
Species: Caenorhabditis elegans
Database: Alliance of Genome Resources disease annotations
Description: A congenital disorder of glycosylation I that is characterized by intrauterine growth retardation, microcephaly, failure to thrive, developmental delay, intellectual disability, hypotonia, seizures, optic nerve atrophy and respiratory difficulties and has material basis in homozygous mutation in the STT3B gene on chromosome 3p23.
Identifier: DOID:0080573
Synonyms: CDG1X; CDG Ix; CDGIx; congenital disorder of glycosylation 1x; congenital disorder of glycosylation type 1X; congenital disorder of glycosylation, type Ix
Parent terms: is a congenital disorder of glycosylation type I; is a autosomal recessive disease; is a thrombocytopenia
Evidence codes: IEA electronic annotation

Associated genes (1):
- stt-3 (Dolichyl-diphosphooligosaccharide--protein glycosyltransferase subunit stt-3): implicated via orthology, IEA based on STT3B (Hsa)
